Disease: sideroblastic anemia
Species: Xenopus laevis
Database: Alliance of Genome Resources disease annotations
Description: A microcytic anemia where the bone marrow produces ringed sideroblasts rather than healthy red blood cells (erythrocytes).
Identifier: DOID:8955
Synonyms: hypochromic anemia with iron loading; sideroblastic anemias
Parent terms: is a microcytic anemia; is a aplastic anemia; is a Refractory Anemia
Child terms with annotated genes: X-linked sideroblastic anemia with ataxia (1); sideroblastic anemia 1 (2); autosomal recessive pyridoxine-refractory sideroblastic anemia 2 (2); autosomal dominant sideroblastic anemia 4 (2); sideroblastic anemia 5 (1); myopathy, lactic acidosis, and sideroblastic anemia (3); sideroblastic anemia with B-cell immunodeficiency, periodic fevers, and developmental delay (2); autosomal recessive pyridoxine-refractory sideroblastic anemia 3 (2)
Evidence codes: IEA electronic annotation

Associated genes (6):
- alas2.S (5'-aminolevulinate synthase 2 S homeolog): implicated via orthology, IEA based on ALAS2 (Hsa)
- calr.S (calreticulin homeolog S): implicated via orthology, IEA based on CALR (Hsa)
- lars2.L (leucyl-tRNA synthetase 2 L homeolog): implicated via orthology, IEA based on LARS2 (Hsa)
- alas2.L (5'-aminolevulinate synthase 2 L homeolog): implicated via orthology, IEA based on ALAS2 (Hsa)
- calr.L (calreticulin homeolog L): implicated via orthology, IEA based on CALR (Hsa)
- abcb7.L (ATP binding cassette subfamily B member 7 L homeolog): marker via orthology, IEA based on ABCB7 (Hsa)

Further genes annotated to more specific terms (12):
glrx5.L yars2.L hspa9.L slc25a38.S hspa9.S pus1.S trnt1.L glrx5.S slc25a38.L trnt1.S hscb.L pus1.L
